Organism: Homo sapiens
Source: miEAA, miRTarBase mature

microRNAs (1):
- hsa-miR-92a-3p

microRNA set: HNRNPLL
